phosphatidylinositol-4,5-bisphosphate binding
Homo sapiens, Gene Ontology annotations

Binding to phosphatidylinositol-4,5-bisphosphate, a derivative of phosphatidylinositol in which the inositol ring is phosphorylated at the 4' and 5' positions.

Identifier: GO:0005546
Synonyms: 1-phosphatidyl-1D-myo-inositol 4,5-bisphosphate binding; phosphatidylinositol 4,5-bisphosphate binding; PtdIns(4,5)P2 binding
Parent terms: is a phosphatidylinositol phosphate binding; is a phosphatidylinositol bisphosphate binding
Aspect: molecular function
Evidence codes: IBA biological aspect of ancestor; IDA direct assay; IEA electronic annotation; IMP mutant phenotype; ISS sequence or structural similarity; NAS non-traceable author statement; TAS traceable author statement

Genes annotated directly (50):
- PFN1 (profilin 1): enables, IDA PMID:7758455
- TWF1 (twinfilin actin binding protein 1): enables, IEA; ISS PMID:12807912
- PLEKHA4 (pleckstrin homology domain containing A4): enables, IDA PMID:31091453; IBA
- PHLDA3 (pleckstrin homology like domain family A member 3): enables, IDA PMID:19203586
- GRAMD2A (GRAM domain containing 2A): enables, IDA PMID:29469807; IBA
- VIL1 (villin 1): enables, IDA PMID:14594952; IBA
- HIP1R (huntingtin interacting protein 1 related): enables, IDA PMID:14732715
- PLCZ1 (phospholipase C zeta 1): enables, IDA PMID:28270562
- OSBPL2 (oxysterol binding protein like 2): enables, IDA PMID:30581148
- TWF2 (twinfilin actin binding protein 2): enables, IEA; ISS PMID:12807912
- WASHC2C (WASH complex subunit 2C): enables, IDA PMID:20498093
- DNM1 (dynamin 1): enables, IMP PMID:10074457; IDA PMID:9765310
- PLCB1 (phospholipase C beta 1): enables, IDA PMID:12799190
- OBSCN (obscurin, cytoskeletal calmodulin and titin-interacting RhoGEF): enables, IDA PMID:28826662
- PFN2 (profilin 2): enables, IDA PMID:7758455
- COMMD1 (copper metabolism domain containing 1): enables, IDA PMID:18940794
- SCIN (scinderin): enables, ISS; IBA
- GSDMD (gasdermin D): enables, IDA PMID:27281216; IDA PMID:36227980; IBA; IEA
- SLC9A1 (solute carrier family 9 member A1): enables, TAS PMID:17565280
- DEFB4A (defensin beta 4A): enables, IDA PMID:30050988
- ADAP2 (ArfGAP with dual PH domains 2): enables, ISS PMID:12018390
- AMER2 (APC membrane recruitment protein 2): enables, IDA PMID:22128170
- ACTN2 (actinin alpha 2): enables, IDA PMID:25433700
- ALOX15 (arachidonate 15-lipoxygenase): enables, IDA PMID:17052953
- KCNJ2 (potassium inwardly rectifying channel subfamily J member 2): enables, IDA PMID:12086641; IDA PMID:36149965; IEA
- JPH2 (junctophilin 2): enables, IDA PMID:24001019
- TULP3 (TUB like protein 3): enables, NAS PMID:11375483
- AMER1 (APC membrane recruitment protein 1): enables, IMP PMID:17925383; IDA PMID:21304492
- FRMPD4 (FERM and PDZ domain containing 4): enables, IDA PMID:19118189; IBA
- KRIT1 (KRIT1 ankyrin repeat containing): enables, IDA PMID:17916086
- ANXA8 (annexin A8): enables, IDA PMID:16638567
- SNX18 (sorting nexin 18): enables, IDA PMID:23878278
- ANXA2 (annexin A2): enables, IMP PMID:23861394
- PLCD1 (phospholipase C delta 1): enables, IDA PMID:11001876; IDA PMID:9188725
- RAB35 (RAB35, member RAS oncogene family): enables, IDA PMID:16950109
- PICALM (phosphatidylinositol binding clathrin assembly protein): enables, IBA; ISS PMID:25898166
- TULP1 (TUB like protein 1): enables, IDA PMID:16303976
- MARK1 (microtubule affinity regulating kinase 1): enables, IDA PMID:21145462
- SDCBP2 (syndecan binding protein 2): enables, IDA PMID:15961997; IEA
- GSDME (gasdermin E): enables, IDA PMID:28459430
- DNM2 (dynamin 2): enables, IDA PMID:34744632
- SDCBP (syndecan binding protein): enables, IDA PMID:27386966; IEA
- LDLRAP1 (low density lipoprotein receptor adaptor protein 1): enables, IDA PMID:12451172
- SYTL2 (synaptotagmin like 2): enables, IMP PMID:17182843
- KCNJ1 (potassium inwardly rectifying channel subfamily J member 1): enables, IDA PMID:12086641
- MAPKAP1 (MAPK associated protein 1): enables, IDA PMID:17303383; IBA
- FZD7 (frizzled class receptor 7): enables, IDA PMID:27386966
- SESTD1 (SEC14 and spectrin domain containing 1): enables, IDA PMID:20164195; IBA
- CGAS (cyclic GMP-AMP synthase): enables, IDA PMID:30827685
- KCNQ1 (potassium voltage-gated channel subfamily Q member 1): enables, IDA PMID:25037568

Genes annotated directly: enables, ISS; IEA (7):
- MYO1G (myosin IG)
- SNX20 (sorting nexin 20)
- FCHO2 (FCH and mu domain containing endocytic adaptor 2)
- RAG2 (recombination activating 2)
- TTPA (alpha tocopherol transfer protein)
- KCNJ3 (potassium inwardly rectifying channel subfamily J member 3)
- SNX21 (sorting nexin family member 21)

Genes annotated directly: enables, IEA (8):
- CHMP3 (charged multivesicular body protein 3)
- EXOC7 (exocyst complex component 7)
- HCN1 (hyperpolarization activated cyclic nucleotide gated potassium channel 1)
- MTSS2 (MTSS I-BAR domain containing 2)
- SYT1 (synaptotagmin 1)
- SYT10 (synaptotagmin 10)
- SYT5 (synaptotagmin 5)
- SYT9 (synaptotagmin 9)

Genes annotated directly: enables, IBA (13):
FCHSD1 EXOC1 SVIL AVIL GSN VILL GSDMA CAPG GSDMB FLII SNAP91 FCHSD2 GSDMC

Genes annotated directly: enables, ISS (7):
- RPH3A (rabphilin 3A)
- MYO1B (myosin IB)
- TRPM3 (transient receptor potential cation channel subfamily M member 3)
- SYT7 (synaptotagmin 7)
- PARD3 (par-3 family cell polarity regulator)
- PLA2G4E (phospholipase A2 group IVE)
- TIRAP (TIR domain containing adaptor protein)

Shown not to apply (1):
- HIP1 (huntingtin interacting protein 1): enables, IDA PMID:14732715

Complexes and other annotated entities (33):
- Polybromo-associated SWI/SNF ATP-dependent chromatin remodeling complex, ACTL6B variant: enables, NAS PMID:11880634
- Brain-specific SWI/SNF ATP-dependent chromatin remodeling complex, ARID1A-SMARCA4 variant: enables, NAS PMID:11880634
- SWI/SNF ATP-dependent chromatin remodeling complex, ACTL6B-ARID1B-SMARCA4 variant: enables, NAS PMID:11880634
- Muscle cell-specific SWI/SNF ATP-dependent chromatin remodeling complex, ACTL6B-ARID1A-SMARCA4 variant: enables, NAS PMID:11880634
- Brain-specific SWI/SNF ATP-dependent chromatin remodeling complex, ARID1B-SMARCA2 variant: enables, NAS PMID:11880634
- Muscle cell-specific SWI/SNF ATP-dependent chromatin remodeling complex, ACTL6A-ARID1A-SMARCA4 variant: enables, NAS PMID:11880634
- Muscle cell-specific SWI/SNF ATP-dependent chromatin remodeling complex, ACTL6A-ARID1B-SMARCA2 variant: enables, NAS PMID:11880634
- SWI/SNF ATP-dependent chromatin remodeling complex, ACTL6B-ARID1A-SMARCA4 variant: enables, NAS PMID:11880634
- Muscle cell-specific SWI/SNF ATP-dependent chromatin remodeling complex, ACTL6B-ARID1B-SMARCA2 variant: enables, NAS PMID:11880634
- Muscle cell-specific SWI/SNF ATP-dependent chromatin remodeling complex, ACTL6A-ARID1A-SMARCA2 variant: enables, NAS PMID:11880634
- Neuron-specific SWI/SNF ATP-dependent chromatin remodeling complex, ARID1A-SMARCA2 variant: enables, NAS PMID:11880634
- Neural progenitor-specific SWI/SNF ATP-dependent chromatin remodeling complex, ARID1B-SMARCA2 variant: enables, NAS PMID:11880634
- Neuron-specific SWI/SNF ATP-dependent chromatin remodeling complex, ARID1B-SMARCA2 variant: enables, NAS PMID:11880634
- Exocyst, EXOC6B variant: enables, NAS PMID:22420621
- SWI/SNF ATP-dependent chromatin remodeling complex, ACTL6B-ARID1B-SMARCA2 variant: enables, NAS PMID:11880634
- Muscle cell-specific SWI/SNF ATP-dependent chromatin remodeling complex, ACTL6B-ARID1B-SMARCA4 variant: enables, NAS PMID:11880634
- Embryonic stem cell-specific SWI/SNF ATP-dependent chromatin remodeling complex: enables, NAS PMID:11880634
- Neuron-specific SWI/SNF ATP-dependent chromatin remodeling complex, ARID1B-SMARCA4 variant: enables, NAS PMID:11880634
- Neural progenitor-specific SWI/SNF ATP-dependent chromatin remodeling complex, ARID1A-SMARCA2 variant: enables, NAS PMID:11880634
- Neural progenitor-specific SWI/SNF ATP-dependent chromatin remodeling complex, ARID1A-SMARCA4 variant: enables, NAS PMID:11880634
- Polybromo-associated SWI/SNF ATP-dependent chromatin remodeling complex, ACTL6A variant: enables, NAS PMID:11880634
- Neural progenitor-specific SWI/SNF ATP-dependent chromatin remodeling complex, ARID1B-SMARCA4 variant: enables, NAS PMID:11880634
- Neuron-specific SWI/SNF ATP-dependent chromatin remodeling complex, ARID1A-SMARCA4 variant: enables, NAS PMID:11880634
- Brain-specific SWI/SNF ATP-dependent chromatin remodeling complex, ARID1A-SMARCA2 variant: enables, NAS PMID:11880634
- Exocyst, EXOC6 variant: enables, NAS PMID:22420621
- SWI/SNF ATP-dependent chromatin remodeling complex, ACTL6B-ARID1A-SMARCA2 variant: enables, NAS PMID:11880634
- SWI/SNF ATP-dependent chromatin remodeling complex, ACTL6A-ARID1A-SMARCA4 variant: enables, NAS PMID:11880634
- SWI/SNF ATP-dependent chromatin remodeling complex, ACTL6A-ARID1B-SMARCA2 variant: enables, NAS PMID:11880634
- Muscle cell-specific SWI/SNF ATP-dependent chromatin remodeling complex, ACTL6B-ARID1A-SMARCA2 variant: enables, NAS PMID:11880634
- SWI/SNF ATP-dependent chromatin remodeling complex, ACTL6A-ARID1A-SMARCA2 variant: enables, NAS PMID:11880634
- SWI/SNF ATP-dependent chromatin remodeling complex, ACTL6A-ARID1B-SMARCA4 variant: enables, NAS PMID:11880634
- Brain-specific SWI/SNF ATP-dependent chromatin remodeling complex, ARID1B-SMARCA4 variant: enables, NAS PMID:11880634
- Muscle cell-specific SWI/SNF ATP-dependent chromatin remodeling complex, ACTL6A-ARID1B-SMARCA4 variant: enables, NAS PMID:11880634
